Organism: Drosophila melanogaster
Source: Alliance of Genome Resources disease annotations
Evidence codes: IEA electronic annotation

Associated genes (3):
- Adk1: implicated via orthology, IEA based on ADK (Hsa)
- Adk2: implicated via orthology, IEA based on ADK (Hsa)
- Adk3: implicated via orthology, IEA based on ADK (Hsa)

Disease: hypermethioninemia due to adenosine kinase deficiency
A hypermethioninemia characterized by autosomal recessive inheritance of developmental delay, early-onset seizures, mild dysmorphic features, and characteristic biochemical anomalies, including persistent hypermethioninemia that has material basis in homozygous mutation in the ADK gene on chromosome 10q22.
Identifier: DOID:0111038
Synonyms: ADENOSINE KINASE DEFICIENCY; ADK hypermethioninemia; ADK-related condition; autosomal recessive mental retardation 8; hypermethioninemia encephalopathy due to adenosine kinase deficiency; hypermethioninemia encephalopathy due to ADK deficiency
Parent terms: is a hypermethioninemia; is a intellectual disability; is a visual epilepsy; is a Developmental Disabilities
